Organism: Homo sapiens
Source: miEAA, NPInter mature

microRNAs (17):
- hsa-miR-1302
- hsa-miR-1825
- hsa-miR-193a-3p
- hsa-miR-194-3p
- hsa-miR-1972
- hsa-miR-21-3p
- hsa-miR-214-3p
- hsa-miR-3065-3p
- hsa-miR-3127-5p
- hsa-miR-3141
- hsa-miR-34a-3p
- hsa-miR-34c-3p
- hsa-miR-432-3p
- hsa-miR-449a
- hsa-miR-449b-3p
- hsa-miR-486-3p
- hsa-miR-549a-3p

microRNA set: GRM2
